L-asparagine catabolic process
Schizosaccharomyces pombe, Gene Ontology annotations

The chemical reactions and pathways resulting in the breakdown of L-asparagine.

Identifier: GO:0006530
Synonyms: asparagine breakdown; asparagine catabolism; asparagine degradation
Parent terms: is a amino acid catabolic process; is a proteinogenic amino acid catabolic process
Aspect: biological process
Evidence codes: IBA biological aspect of ancestor; IEA electronic annotation

Genes annotated directly: involved in, IBA; IEA (4):
SPOM_SPAC186.03, SPOM_SPAC977.12, SPOM_SPBPB21E7.09, SPOM_SPBPB8B6.05C
